Set: Glucose metabolism
Species: Homo sapiens
Database: Harmonizome dataset Reactome Pathways 2024
Description: disease cluster belonging to disease group metabolic (Genetic Association Database)
Link: https://reactome.org/PathwayBrowser/#/R-HSA-70326
Set type: pathway
Association: protein-pathway associations from curated pathways
Measurement: association by literature curation

Genes (85):
AAAS, ADPGK, ALDOA, ALDOB, ALDOC, BPGM, ENO1, ENO2, ENO3, ENO4, FBP1, FBP2, G6PC1, G6PC2, G6PC3, GAPDH, GAPDHS, GCK, GCKR, GNPDA1, GNPDA2, GPI, HK1, HK2, HK3,
HKDC1, NDC1, NUP107, NUP133, NUP153, NUP155, NUP160, NUP188, NUP205, NUP210, NUP214, NUP35, NUP37, NUP42, NUP43, NUP50, NUP54, NUP58, NUP62, NUP85, NUP88, NUP93, NUP98, PC, PCK1,
PCK2, PFKFB1, PFKFB2, PFKFB3, PFKFB4, PFKL, PFKM, PFKP, PGAM1, PGAM2, PGK1, PGK2, PGM2L1, PGP, PKLR, PKM, POM121, POM121C, PPP2CA, PPP2CB, PPP2R1A, PPP2R1B, PPP2R5D, PRKACA, PRKACB,
PRKACG, RAE1, RANBP2, SEC13, SEH1L, SLC37A1, SLC37A2, SLC37A4, TPI1, TPR
